Organism: Homo sapiens
Source: Human Phenotype Ontology gene annotations

Genes with this phenotype in their diseases (1):
- DBH (dopamine beta-hydroxylase): orthostatic hypotension 1 (OMIM:223360, 2/2)

Phenotype: Elevated circulating dihydroxyphenylacetic acid concentration
The concentration of dihydroxyphenylacetic acid in the blood circulation is above the upper limit of normal.
Identifier: HP:6000234
Synonyms: Elevated circulating DOPAC concentration
Parent terms: is a Abnormal circulating organic amino compound concentration
